Set: negative regulation of signal transduction (GO:0009968)
Species: Caenorhabditis elegans
Database: WormEnrichr library GO Biological Process AutoRIF Predicted zscore
Set type: genes predicted for the term from their co-expression with genes already linked to it

Genes (200):
wdfy-3 ZC581.9 Y73F8A.5 dgk-5 tbc-8 gbb-1 dep-1 DH11.5 plx-2 gar-2 ZK265.7 hlh-30 plc-1 daf-19 ptl-1 pde-4 T12A7.2 abts-3 unc-7 qui-1 magi-1 unc-73 fmil-1 camt-1 sma-9
frm-8 jac-1 unc-80 T13H5.1 seb-3 gpcp-1 syg-1 ptp-1 unc-9 acy-2 T28D6.4 unc-79 che-3 jnk-1 cab-1 max-1 jph-1 W03G11.4 Y54G2A.26 unc-13 tom-1 ddr-2 zfh-2 R04E5.8 gpa-7
unc-31 pdfr-1 che-12 cla-1 unc-16 F20D6.8 egl-30 K05F1.6 acy-1 frm-3 F26F12.3 sup-37 pac-1 ncx-4 miz-1 B0198.3 exp-2 glb-24 cpna-5 sol-1 egl-8 clh-2 K09F5.6 unc-18 tag-180
rgs-6 trk-1 dpy-21 ZK287.1 zfp-1 cah-6 F54G2.1 F21D12.3 mpz-1 trp-2 rga-6 olrn-1 cls-3 mfsd-6 tyra-3 nca-2 rbf-1 F10E7.9 cha-1 lin-14 ubc-17 marc-5 zag-1 zoo-1 lin-59
unc-44 amt-3 nrx-1 hif-1 inx-1 pde-3 ccb-1 pde-1 ctbp-1 unc-103 sipa-1 let-526 glc-3 K02A6.3 lgc-39 unc-36 avr-14 twk-2 ptp-3 nhr-1 F32B5.7 egl-19 dyn-1 aex-3 unc-10
F33G12.6 unc-70 bam-2 unc-2 dop-5 nlr-1 ilcr-1 egl-2 C29H12.6 arcp-1 Y64G10A.7 unc-1 F28E10.1 sad-1 cdka-1 sem-4 prhg-1 nhl-3 unc-104 mapk-15 rpm-1 tpa-1 dop-2 pef-1 mgl-3
egl-10 cmk-1 unc-53 cest-19 H10E21.5 lad-2 dmsr-8 F53C3.5 dgk-1 grk-1 ida-1 tbc-16 spc-1 slo-1 F54E4.3 nhr-88 clip-1 mig-38 madd-2 daf-3 syd-1 nep-21 hda-4 dip-2 cfi-1
unc-14 M03C11.1 T28D6.5 ckk-1 daf-5 kcnl-1 unc-77 nep-11 jip-1 pll-1 nrsn-1 snt-4 M02E1.1 nep-26 H01G02.3 Y43F8C.3 W05H12.1 madd-4 pitp-1 dgk-3 bug-1 ldb-1 unc-41 ckr-2 dmsr-1
